Transcription factor: SIM1 (SIM bHLH transcription factor 1)
Species: Homo sapiens
Database: ChEA3 tissue library, brain
Content: genes co-expressed with the factor in samples of this tissue

Co-expressed genes (300):
OR2M3, H2BC10, NTRK1, MYLKP1, RPS3AP50, H2BC12, H4C6, TRPC1, H3C10, H4C2, H4C14, NHLH2, H2AC7, H2BC14, RP11-432M8.8, H2BC17, H2BC11, IGFBPL1, NEUROD4, H3C7, H2BC8, H3C8, AC133644.3, H3C13, CHRNA1,
GPRIN3, CERS6, H4C8, H4C13, RP11-432M8.11, H4C11, H2BC5, H3C1, PHOX2B, H3C6, H2BC18, KRT75, H2BC9, PLCL2, RANBP10, PKDCC, M1AP, H2BC13, ORM2, H2AC6, RP11-321E2.10, THBS4, H3C11, H3C2, BTBD18,
H3C15, H3C14, H2BC7, THSD7B, HTR3A, RP11-777B9.5, XKR7, RP11-432M8.9, CHRNA3, H2AC8, SLC9A3P2, DEFB123, RP11-690C23.4, KLHL4, H2BC2P, RP11-503I22.2, CXorf65, TRAV27, NKX1-2, KRTAP5-5, DLL3, PRKCI, H4C4, RP11-432M8.17, H3C4,
TRIM31, SPANXN1, RP11-432M8.13, P2RX1, TEX14BP, GPR142, H2BC4, CASP3, RP11-811I15.1, H2BC21, AC006946.12, PRAMEF12, RP11-735A19.2, CTNNB1, HMCN2, EBF3, RP11-321E2.13, PLSCR5, TUBB3, EPHA1, H2BC6, FKBP7, GFRA1, RPL39P6, PRDX1,
RP11-24P24.1, PGM2L1, RP11-485M7.1, RP1-96H9.5, AFAP1, DUSP5P2, H2AC4, CRIPTO, MIB1, H2AC16, H4C1, H4C5, ALPG, A4GALT, CHST8, DUSP8P2, ZFP42, ZNF286B, RP1-34B20.21, H2AC14, MBD3L3, EBF1, SLITRK6, KCNRG, TRIM43,
ACLY, PMEL, YOD1, PPP1R17, RP11-369K16.1, MAGEA4, ACER2, H4C16, PIM2, ARL5B, GOLGA6L3P, RIMBP3C, PNPLA8, CTD-2525I3.8, NDUFA3P3, MSC, OR4D6, RP5-831C21.1, XAGE2, RC3H1, TNPO1, DRD2, MRPS16P1, ZNF124, CDC42,
NAV1, MBD3L2, MAPK8, ROBO1, ZNF101P2, CRMP1, GGT6, TP53I11, PCBP4, TRIM43B, CACNA1S, RP5-1155K23.4, SHOX2, MTRNR2L13, DMRTA1, H3P16, MRPS10P1, MYL6, POU5F1, VRTN, RP11-342M3.2, APELA, SENP3-EIF4A1, ZC2HC1A, ANKLE1,
NRAS, ACVR2B, NBPF4, PSTPIP1, VASH2, SLC38A5, SMPD4P1, STMN1, LIN28B, KDM5B, H2BC12L, XRCC5, LYPLA1, CYP51A1, C12orf60, ELAVL4, H2BC15, ZFP14, ZSCAN10, IDO2, NOXO1, SACK1F, GMEB1, DBN1, TOPORS,
ACSL4, ARSF, DNAJC22, CCT3, GREB1L, NREP, SLC16A14, ATP5F1B, BHLHE23, CCNC, CCDC50, DLX2, RND3, RPL17P50, TMEM169, ORMDL2, PIK3R4, STARD4, BZW2, TGFBR1, CCT2, MKI67P1, FHDC1, RP5-849H19.2, ONECUT2,
CSH1, PELI2, SCYL2, FBXO28, RP11-29H23.7, PCDHA4, COX4I1P2, RP6-127F18.2, SESN3, CABP4, RP3-428A13.1, DAMA-236L13.20, ATF7IP2, ANKRD30BP2, SPATA31E1, NUGGC, DNAJB7, OR8B4, LDLRAD1, MEX3C, MBD3L5, CYP4F8, RUNX1T1, MMP23A, ZBED10P,
RP11-640N20.6, FHOD1, MICAL1, FGD4, RP3-422G23.4, YWHAZ, POGLUT1, DADB-127H9.10, TRAF4, OR8B6P, RNASE10, CD200, ATP5F1A, API5, MED13, PTPN9, RP11-432M8.12, NHLH1, ANKRD13C, PPIAP6, NUP205, RNASE11, VCX3A, RP11-136C24.3, TRIM28,
GDI2, G3BP1, AC006133.3, RAP2C, LIN7C, CSNK1G1, RPL39, DYNLT3P2, JARID2, RSL24D1, EEF1A1P26, C14orf180, RP5-1000K24.2, HNRNPL, DYNLT1, CCNG1, UGCG, ZNF134, PRAMEF8, WIPI1, RP11-313I2.5, TENT5B, FDPSP5, IDH1, MIA2
